Organism: Xenopus tropicalis
Source: Gene Ontology annotations
Aspect: biological process
Evidence codes: IBA biological aspect of ancestor; IEA electronic annotation

Genes annotated directly (5):
- galnt14 (polypeptide N-acetylgalactosaminyltransferase 14): acts upstream of or within, IEA
- galnt16 (polypeptide N-acetylgalactosaminyltransferase 16): acts upstream of or within, IEA
- galnt18 (polypeptide N-acetylgalactosaminyltransferase 18): acts upstream of or within, IEA
- pomgnt1 (protein O-linked mannose N-acetylglucosaminyltransferase 1 (beta 1,2-)): involved in, IBA
- xxylt1 (xyloside xylosyltransferase 1): involved in, IBA

GO term: protein O-linked glycosylation via N-acetylgalactosamine
A glycoprotein biosynthetic process starting with the covalent linkage of an N-acetyl-galactosamine via an alpha-glycosidic bond to the oxygen atom of a serine or threonine side chain in a protein, which can be further elongated with the sequential addition of sugar units resulting in the formation of a protein O-linked glycan.
Identifier: GO:0016266
Synonyms: core O-glycan biosynthetic process; O-glycan processing; protein O-linked glycosylation via N-acetyl-galactosamine
Parent terms: is a protein O-linked glycosylation
